# atf1-pcr1 complex

Organism: Schizosaccharomyces pombe
Source: Gene Ontology annotations
Aspect: cellular component
Evidence codes: IDA direct assay; IPI physical interaction

A heterodimeric transcription factor complex composed of the bZIP proteins atf1 and pcr1. The heterodimer binds m26 sites (homologous to CRE).

Genes annotated directly (2):
- pcr1 (DNA-binding transcription factor Pcr1): part of, IDA PMID:7958849; IDA PMID:9135083; IPI PMID:9391101
- atf1 (Atf-CREB family transcription factor Atf1): part of, IDA PMID:7958849; IDA PMID:9135083; IPI PMID:9391101

Identifier: GO:1990243
Parent terms: is a transcription factor AP-1 complex
